Organism: Homo sapiens
Source: Rat Genome Database disease ontology annotations
Evidence codes: IAGP association of genotype and phenotype

Genes annotated directly (1):
- MID2 (midline 2): IAGP from OMIM; IAGP from ClinVar PMID:25741868

Disease: non-syndromic X-linked intellectual disability 101
A non-syndromic X-linked intellectual disability characterized by global developmental delay that has material basis in hemizygous mutation in the MID2 gene on chromosome Xq22.3.
Identifier: DOID:0112048
Synonyms: INTELLECTUAL DISABILITY, X-LINKED 101; MID2-RELATED CONDITION; MRX101; XLID101; X-linked intellectual developmental disorder 101; X-linked mental retardation 101
Parent terms: is a non-syndromic X-linked intellectual disability; is a X-linked recessive disease
